urogenital system development
Xenopus tropicalis, Gene Ontology annotations

The process whose specific outcome is the progression of the urogenital system over time, from its formation to the mature structure.

Identifier: GO:0001655
Parent terms: is a system development; is a animal gross anatomical part developmental process
Aspect: biological process
Evidence codes: IBA biological aspect of ancestor

Genes annotated directly (2):
- osr2 (odd-skipped related transcription factor 2): involved in, IBA
- osr1 (odd-skipped related transcription factor 1): involved in, IBA
